Organism: Homo sapiens
Source: Gene Ontology annotations
Aspect: molecular function
Evidence codes: IBA biological aspect of ancestor; IDA direct assay; IEA electronic annotation; TAS traceable author statement

Genes annotated directly (2):
- BLVRB: enables, IDA PMID:10858451; IDA PMID:7929092; TAS PMID:8117274; IBA
- BLVRA: enables, IDA PMID:10858451; IDA PMID:7929092; IDA PMID:8424666; IDA PMID:8631357; 2 more

GO term: biliverdin reductase [NAD(P)H] activity
Catalysis of the reaction: bilirubin IXalpha + NAD(P)+ = biliverdin IXalpha + NAD(P)H + H+.
Identifier: GO:0004074
Synonyms: biliverdin reductase [NAD(P)+] activity
Parent terms: is a oxidoreductase activity, acting on the CH-CH group of donors, NAD or NADP as acceptor
Child terms with annotated genes: biliberdin reductase (NADH) activity (1); biliverdin reductase (NADPH) activity (1)
